Organism: Homo sapiens
Source: miEAA, miRTarBase mature

microRNAs (57):
hsa-miR-519a-3p, hsa-miR-561-5p, hsa-miR-20b-5p, hsa-miR-3689a-3p, hsa-miR-149-3p, hsa-miR-873-5p, hsa-miR-130b-3p, hsa-miR-449b-3p, hsa-miR-4728-5p, hsa-miR-6799-5p, hsa-miR-6779-5p, hsa-miR-1-3p, hsa-miR-1273h-5p, hsa-miR-3652, hsa-miR-4272, hsa-miR-5787, hsa-miR-432-5p, hsa-miR-4794, hsa-miR-4722-5p, hsa-miR-2392, hsa-miR-664a-5p, hsa-miR-27a-3p, hsa-miR-3605-5p, hsa-miR-197-3p, hsa-miR-1324,
hsa-miR-4505, hsa-miR-27b-3p, hsa-miR-6883-5p, hsa-miR-17-5p, hsa-miR-6785-5p, hsa-miR-30b-3p, hsa-miR-106a-5p, hsa-miR-519c-3p, hsa-miR-93-5p, hsa-miR-1226-3p, hsa-miR-7106-5p, hsa-miR-106b-5p, hsa-miR-6780a-5p, hsa-miR-4430, hsa-miR-5580-5p, hsa-miR-5000-5p, hsa-miR-519b-3p, hsa-miR-889-5p, hsa-miR-20a-5p, hsa-miR-3689b-3p, hsa-miR-484, hsa-miR-6871-5p, hsa-miR-625-5p, hsa-miR-6894-5p, hsa-miR-526b-3p,
hsa-miR-6842-3p, hsa-miR-1286, hsa-miR-548ah-5p, hsa-miR-519d-3p, hsa-miR-3609, hsa-miR-3689c, hsa-miR-4796-3p

microRNA set: ADAR
